anterograde axonal transport of mitochondrion
Macaca mulatta, Gene Ontology annotations

The directed movement of mitochondria along microtubules in axons away from the cell body and towards the presynapse.

Identifier: GO:0098957
Synonyms: anterograde axon transport of mitochondria
Parent terms: is a anterograde axonal transport; is a axonal transport of mitochondrion
Aspect: biological process
Evidence codes: IBA biological aspect of ancestor; IEA electronic annotation

Genes annotated directly (4):
- KIF5A (kinesin family member 5A): involved in, IBA
- KIF5C (kinesin family member 5C): involved in, IBA; IEA
- KIFC2 (kinesin family member C2): involved in, IBA
- KIF5B (kinesin family member 5B): involved in, IEA; IBA
